negative regulation of neurogenesis
Homo sapiens, Harmonizome dataset GO Biological Process Annotations 2023

Any process that stops, prevents, or reduces the frequency, rate or extent of neurogenesis, the origin and formation of neurons. (Gene Ontology, GO_0050768)

Link: http://amigo.geneontology.org/amigo/term/GO_0050768
Set type: biological process
Association: gene-biological process associations from curated gene annotations
Measurement: association by literature curation

Genes (28):
HOOK3, LRP4, NF1, THY1, REST, RUFY3, EFNB3, TNF, YWHAH, MCF2, SORL1, RAPGEF2, IL1B, GDI1, MBD1, NOTCH1, APLP2, B2M, PTEN, PTN, WNT3A, CCL11, WNT7A, IL6, DPYSL5,
GORASP1, PAX6, DYNLT1
